PFDN5
Homo sapiens, Harmonizome dataset Pathway Commons Protein-Protein Interactions

prefoldin subunit 5. This gene encodes a member of the prefoldin alpha subunit family. The encoded protein is one of six subunits of prefoldin, a molecular chaperone complex that binds and stabilizes newly synthesized polypeptides, thereby allowing them to fold correctly. The complex, consisting of two alpha and four beta subunits, forms a double beta barrel assembly with six protruding coiled-coils. The encoded protein may also repress the transcriptional activity of the proto-oncogene c-Myc. Alternatively spliced transcript variants encoding different isoforms have been described. [provided by RefSeq, Jul 2008] (NCBI Entrez Gene Database, 5204)

Link: http://www.ncbi.nlm.nih.gov/gene/5204
Set type: interacting protein
Association: protein-protein associations from low-throughput or high-throughput protein-protein interaction data
Measurement: association by data aggregation

Genes (258):
HDAC1, FBXW8, SIN3B, DSG1, CHD3, CUL2, IGBP1, NME2, SIN3A, ZNF516, RUVBL2, MBD2, NAA38, RPRD1B, PPP1R12A, PRPF8, PRPF6, WDR5, STRIP1, PPP2CB, SNRNP40, ANKRD52, IKZF1, PRR14L, KDM1A,
N4BP2L2, VBP1, MYC, BBX, CCT6A, CACYBP, PFDN1, GNB1, TUBA3C, IKBKG, PRKAR1A, PPIH, DNAAF10, SNRNP27, ANKRD44, CCT8, KPNA1, CCT6B, PHF12, PPFIA1, ARID4A, IARS1, GH1, LSM2, CYC1,
MAP7D1, PDRG1, GPHN, ARID4B, SGO1, PFDN6, LSM6, PFDN4, AIP, ARL2, BCL11B, PSMC4, KNTC1, RNF115, TRIP13, TTF2, TUBA3E, ACTB, C2CD5, CCT5, SINHCAF, RCOR1, PPP2R1B, GNB2, SAP130,
CUL1, TRIM28, JUP, ANKLE2, PRPF31, TUT1, RB1, DNAJA1, GATAD1, SIKE1, MIER1, PPME1, DNAJA2, RREB1, XPO5, TP73, MOB4, KPNA6, SKP1, SH3GLB2, CNOT10, RCOR2, MAIP1, UXT, KDM5B,
CNOT1, TUBB4B, PLK1, UBC, GATAD2B, HNF4A, RPAP3, ARPC2, PPP6R1, SUDS3, EMSY, RBBP7, ZNF687, SH3GL1, ZNF592, IPO7, WSB2, PHGDH, GAPDH, IKBKE, NUDC, ZNF609, MTA3, GNB4, CHCHD4,
ICAM1, PPP6C, ZNF217, ADNP, GNB5, GATAD2A, EHMT2, TBL1XR1, ETS1, CDYL, DNTTIP1, CALR, ZNF827, DPCD, TNRC18, HSPA4, MIER3, PRPF4, AARSD1, CCT2, NME2P1, ING2, TUBA1B, TIMM50, ACADM,
TCP1, MAP3K3, PPP2R5D, TTC1, PDCD5, CCDC8, ARF1, TRMT61A, EGR1, BSG, ING1, BRMS1, BCL11A, HMG20A, PSMD8, TRERF1, EEF1AKMT3, RCOR3, CSNK2B, RRAS2, MIDEAS, HMG20B, CCT3, CUL7, PDIA6,
PPP3CA, EIPR1, MBD3, HSPA2, STRN3, MAPK7, LSM7, PPP2R1A, MIER2, ESD, STRN4, GSE1, CPLX1, MTA1, ADH5, PPP2R5C, KPNA4, HDIP1, CALCOCO2, USP10, RBM42, ELP1, RPA1, FBLN1, PWWP2A,
USP39, PRP4K, IKZF2, NSUN2, DDX23, VHL, GPC1, CHD4, KDM5A, SKP2, CCT7, PFDN2, URI1, ZMYM2, PHF21A, CCT4, KPNA3, ELOB, TXNL4A, SART1, HDAC2, PPP6R2, OBSL1, RBBP4, BEND3,
DARS1, STRN, PRPF3, ZMYND8, ZNF512B, MEPCE, IDH2, ANKRD28, SLMAP, RERE, MTA2, CTBP1, ZMYM3, MGST3, ZBTB2, NRDC, SP1, ARID5B, BRMS1L, ITSN1, LSM4, PPP2R5E, PUS1, PPP2R2A, ZNF521,
SAP30L, CDK2AP1, NIF3L1, CSNK2A1, DSC1, VDAC3, SAP30, TBCD
